Gene list: spindle
Species: Homo sapiens
Database: Harmonizome dataset COMPARTMENTS Curated Protein Localization Evidence Scores
Description: The array of microtubules and associated molecules that forms between opposite poles of a eukaryotic cell during mitosis or meiosis and serves to move the duplicated chromosomes apart. (Gene Ontology, GO_0005819)
Set type: cellular component
Association: protein-cellular component associations by integrating evidence from manual literature curation
Measurement: association by literature curation

Genes (227):
HAUS3 KIF20A KIF20B CTDP1 CSNK1D SGO1 HEPACAM2 MAD1L1 LATS1 LATS2 PLK1 BUB1B HASPIN HAUS2 HAUS5 HAUS4 HAUS7 HAUS6 HAUS8 BIRC5 BIRC6 KNSTRN KATNA1 KIF23 KIF2A
TPX2 TPR CEP44 PRPF19 CLASP1 CLASP2 KIF11 KIF15 KIF14 PRC1 POLB PSRC1 NUMA1 RASSF1 TERF1 EVI5 TUBG1 MTCL1 FAM110C SPAG5 CENPV CENPE CENPF KLHL22 CEP162
DDX11 TOPBP1 DDX11L8 TBL1XR1 CDK1 PTP4A1 ANXA11 CUL3 TBL1X MAK SMC3 ARL8B TUBGCP3 SEPTIN12 CAPN6 SLC25A5 WDR62 CEP85 CEP89 UNC119 PKHD1 ARL8A MAD2L1BP AUNIP CLTC
PKP4 TNKS UMOD SPICE1 NCOR1 CDC42 CTNNB1 SIRT2 FBXO5 CEP19 MZT1 KATNB1 CDK5RAP2 CETN1 NTRK1 PLEKHG6 ECT2 RACGAP1 JTB NPM1 SACK1D CHAMP1 HAUS1 CLTCL1 ALMS1
PINX1 MTUS1 RMDN3 MAD2L1P1 DYNLL1 MAD2L1 MAD2L2 CDCA8 MAP4 NEDD9 GEM ARL2BP CKAP5 CKAP2 ERCC2 CBX1 CBX3 PARD3 CIAO2B SKA3 ODF2 TBCCD1 KNTC1 ZW10 SKA2
SKA1 DYNC1I1 NDEL1 MAP1S MAP10 DLGAP5 CALM1 CALM3 MMS19 FBF1 DCTN1 ARL3 NDE1 RIF1 CEP128 SPAST NUP62 POC1B POC1A SPDL1 CALM2 CEP350 PIN4 AURKA CCSAP
CDC25B KIF18A NEK7 CIAO1 NEK6 NUP85 AURKC HSPB1 CSPP1 PAFAH1B1 MAEA ARHGEF2 INCENP PARP4 KIF4A RCC2 AURKB SBDS MZT2B CDC14A MZT2A RGS14 NSUN2 CEP95 KLHL21
ATAT1 DYNC1LI1 HDAC3 TOPORS CDC20 NIN CDC16 OR2A4 CEP63 CDC6 PKD2 MAPK1 TTK KIF18B CCNB1 DIAPH1 CDC27 TUBGCP6 TUBGCP5 MYH10 SPIN1 EML4 CTTN TUBGCP4 TUBGCP2
KAT2A APP MYH9 NUBP2 AKT1 RB1 NEDD1 KIF3B RPS6KA1 RPS6KA2 TADA3 CAMK2B YEATS2 FMN2 ASPM KIF22 ROCK2 MAPK14 MAP2K5 ATM NEIL2 TUBG2 NUSAP1 E4F1 MAP9
NEK2 CEP250
